Gene set: 20068076-Table2
Species: Homo sapiens
Database: Harmonizome dataset GeneSigDB Published Gene Signatures
Study: PMID:20068076
Link: http://genesigdb.org/genesigdb/signaturedetail.jsp?signatureId=20068076-Table2
Set type: PubMedID
Association: gene-PubMedID associations by PubMedID of publication reporting gene signature
Measurement: association by data aggregation

Genes (26):
MIR106A, MIR106B, MIR107, MIR146B, MIR17, MIR191, MIR195, MIR20A, MIR26B, MIR29A, MIR29C, MIR30B, MIR30D, MIR491, MIR498, MIR509-3, MIR654, MIR663A, MIR98, MIRLET7B, MIRLET7C, MIRLET7D, MIRLET7E, MIRLET7F1, MIRLET7G,
MIRLET7I
